Organism: Saccharomyces cerevisiae
Source: YeastEnrichr library GO Biological Process 2018
Set type: genes annotated to a Gene Ontology biological process

Genes (68):
APS2, ARF1, ARF2, ARF3, ARL1, ARL3, BPH1, BTN2, CMD1, COP1, COS1, COS2, COS3, COS4, COS5, COS6, COS7, COS8, COS9, ECM30, ERV25, GSP1, GSP2, IWR1, KAP104,
KAP114, KAP120, MSN5, MTR10, NAP1, NMD5, NSP1, NUP116, NUP120, NUP133, NUP145, NUP49, NUP53, NUP57, NUP60, PEP8, PIR1, POM152, POM34, PSE1, RET3, RIC1, RTG2, SEC17, SEC31,
SEC4, SEC61, SLO1, SRP1, SSA1, SSO1, SSO2, SYN8, SYO1, TRE1, TRE2, UBS1, USO1, VAM3, VAM7, WTM1, YPT52, YPT53

Set: DER1
